# IFT74

Organism: Homo sapiens
Source: Enrichr library BioPlex 2017
Set type: proteins that physically interact with the named protein or belong to its complex
Resource: http://bioplex.hms.harvard.edu/

Genes (21):
ANKRD55 ARL13B BORCS6 CREB1 FGF8 IFT22 IFT46 IFT52 IFT57 IFT70A IFT70B IFT81 JPH4 KNSTRN LRRFIP1 ODAD3 RHPN1 SERPINB2 SIGLEC7 TSPYL4 TXLNA
